ABC-type xenobiotic transporter activity
Rattus norvegicus, Gene Ontology annotations

Catalysis of the reaction: ATP + H2O + xenobiotic(in) = ADP + phosphate + xenobiotic(out).

Identifier: GO:0008559
Synonyms: ATP-dependent xenobiotic transmembrane transporter activity; xenobiotic transmembrane transporting ATPase activity
Parent terms: is a xenobiotic transmembrane transporter activity; is a ABC-type transporter activity
Aspect: molecular function
Evidence codes: IBA biological aspect of ancestor; IDA direct assay; IEA electronic annotation; IMP mutant phenotype; ISO sequence orthology; ISS sequence or structural similarity

Genes annotated directly (14):
- Abca8 (ATP binding cassette subfamily A member 8): enables, ISO
- Abcb11 (ATP binding cassette subfamily B member 11): enables, IMP PMID:18245269; ISS; ISO
- Abcb1a (ATP binding cassette subfamily B member 1A): enables, ISO
- Abcb1b (ATP-binding cassette, sub-family B member 1B): enables, IEA; ISS
- Abcb5 (ATP binding cassette subfamily B member 5): enables, IEA; ISO
- Abcc1 (ATP binding cassette subfamily C member 1): enables, IDA PMID:12867490; IMP PMID:12893836; IEA; ISS; 2 more
- Abcc10 (ATP binding cassette subfamily C member 10): enables, IEA; IBA; ISO
- Abcc2 (ATP binding cassette subfamily C member 2): enables, IMP PMID:10220572; IEA; IBA; ISO
- Abcc3 (ATP binding cassette subfamily C member 3): enables, IEA; ISS; IBA; ISO
- Abcc4 (ATP binding cassette subfamily C member 4): enables, IEA; ISO
- Abcc6 (ATP binding cassette subfamily C member 6): enables, IDA PMID:10692506
- LOC134480646 (multidrug resistance-associated protein 1-like): enables, IEA
- Ralbp1l1 (ralA binding protein 1 like 1): enables, IEA
- Ralbp1l3 (ralA binding protein 1 like 3): enables, IEA

Genes annotated directly: enables, IEA; ISS; ISO (4):
- Abcc5 (ATP binding cassette subfamily C member 5)
- Ralbp1 (ralA binding protein 1)
- Abca3 (ATP binding cassette subfamily A member 3)
- Abcg2 (ATP binding cassette subfamily G member 2)
